Organism: Danio rerio
Source: ZFIN single-gene phenotypes, by affected structure or process
Aspect: zebrafish anatomy

Genes whose perturbation gives this phenotype (60):
- dnaaf11 (dynein axonemal assembly factor 11): (protruding) AB/TU + MO1-dnaaf11 ZDB-PUB-080616-15; (increased length) AB/TU + MO1-dnaaf11 ZDB-PUB-080616-15
- greb1 (growth regulating estrogen receptor binding 1): (decreased amount) WT + MO2-greb1 ZDB-PUB-200129-6; (absent) WT + MO2-greb1 ZDB-PUB-200129-6
- wnt3a (wingless-type MMTV integration site family, member 3A): (morphology) AB + MO1-wnt3a ZDB-PUB-050318-19; (decreased length) AB + MO1-wnt3a ZDB-PUB-050318-19
- wnt8a (wingless-type MMTV integration site family, member 8a): (protruding) TU + MO1-wnt8a + MO2-wnt8a ZDB-PUB-080908-2; (decreased length) AB + MO1-wnt8a + MO2-wnt8a ZDB-PUB-050318-19; (morphology) AB + MO1-wnt8a + MO2-wnt8a ZDB-PUB-050318-19
- dync1li2 (dynein, cytoplasmic 1, light intermediate chain 2): (malformed) TU + MO2-dync1li2 ZDB-PUB-161224-20
- htt (huntingtin): (decreased size) WT + MO1-htt ZDB-PUB-091005-11
- snai1a (snail family zinc finger 1a): (decreased cellular motility) WT + MO2-snai1a ZDB-PUB-121205-42
- coasy (Coenzyme A synthase): (decreased distribution) AB + MO1-coasy ZDB-PUB-161129-5
- tbxta (T-box transcription factor Ta): (decreased distribution) WT + MO1-tbxta ZDB-PUB-200430-5
- racgap1 (Rac GTPase activating protein 1): (apoptotic) racgap1<ta52a/ta52a> ZDB-PUB-160625-7; (increased distribution) racgap1<ta52a/ta52a> ZDB-PUB-160625-7; (increased amount) racgap1<ta52a/ta52a> ZDB-PUB-160625-7
- ptk2ab (protein tyrosine kinase 2ab): (hypoplastic) WT + MO6-ptk2ab ZDB-PUB-200226-12
- hook2 (hook microtubule tethering protein 2): (morphology) WT + MO2-hook2 ZDB-PUB-190125-5
- pafah1b1b (platelet-activating factor acetylhydrolase 1b, regulatory subunit 1b): (decreased size) WT + MO1-pafah1b1b ZDB-PUB-090807-21
- tbx16l (T-box transcription factor 16, like): (mesodermal cell increased distribution) tbx16l<z34/z34> ZDB-PUB-170712-14
- msgn1 (mesogenin 1): (cellular quality) WT + MO1-msgn1 ZDB-PUB-121205-42; (decreased cellular motility) WT + MO1-msgn1 ZDB-PUB-121205-42; (cellular quality) msgn1<fh273/fh273> ZDB-PUB-121205-42; 1 more
- fstl1a (follistatin like 1a): (malformed) WT + CRISPR1-fstl1a ZDB-PUB-241208-18
- spb: (decreased length) spb<to43/to43> ZDB-PUB-970210-5
- rhoab (ras homolog gene family, member Ab): (opaque) WT + MO4-rhoab ZDB-PUB-070920-21; (mislocalised) WT + MO2-rhoab ZDB-PUB-050718-9; (opaque) WT + MO1-rhoab ZDB-PUB-070920-21; 1 more
- tll1 (tolloid-like 1): (increased size) tll1<tc263a/tc263a> (TU) ZDB-PUB-970210-7; (decreased length) tll1<tm124a/tm124a> (TU) ZDB-PUB-990628-1
- unm_ct98a: (perforate) unm_ct98a<ct98aGt/ct98aGt> (AB/TL) ZDB-PUB-111117-23
- lrp5 (low density lipoprotein receptor-related protein 5): (decreased distribution) w25Tg + MO3-lrp5 + MO4-lrp5 ZDB-PUB-150630-2
- acvr1l (activin A receptor, type 1 like): (everted) acvr1l<m100/m100> (AB) ZDB-PUB-970210-6; (increased size) acvr1l<tm110b/tm110b> (TU) ZDB-PUB-970210-7
- apela (apelin receptor early endogenous ligand): (duplicated) apela<zf438/zf438> ZDB-PUB-140106-3; (duplicated) apela<zf439/zf439> ZDB-PUB-140106-3; (duplicated) apela<zf440/zf440> ZDB-PUB-140106-3
- cav1 (caveolin 1): (protruding) AB + MO6-cav1 ZDB-PUB-100511-22; (protruding) AB + MO5-cav1 ZDB-PUB-100511-22; (protruding) AB + MO5-cav1 + MO6-cav1 ZDB-PUB-100511-22
- bmp2b (bone morphogenetic protein 2b): (increased size) bmp2b<ta72a/+> ZDB-PUB-970210-7; (mislocalised posteriorly) bmp2b<ta72a/ta72a> (TU) ZDB-PUB-970210-7
- cdx4 (caudal type homeobox 4): (increased amount) cdx4<hi2188aTg/hi2188aTg> ZDB-PUB-150904-2; (decreased amount) cdx4<hi2188aTg/hi2188aTg> ZDB-PUB-150904-2; (decreased amount) cdx4<ch107/ch107> ZDB-PUB-210815-1
- cdh1 (cadherin 1, type 1, E-cadherin (epithelial)): (decreased size) cdh1<dtv43/dtv43> ZDB-PUB-970210-4
- cftr (CF transmembrane conductance regulator): (lacks all parts of type Kupffer's vesicle) cftr<scu101/scu101> (AB) ZDB-PUB-180624-4
- zeb2a (zinc finger E-box binding homeobox 2a): (increased width) WT + MO4-zeb2a ZDB-PUB-100105-17; (morphology) WT + MO4-zeb2a ZDB-PUB-100105-17
- tdgf1 (teratocarcinoma-derived growth factor 1): (increased size) tdgf1<tz257/tz257> ZDB-PUB-970210-12; (increased size) WT + MO1-tdgf1 ZDB-PUB-121220-46; (increased size) WT + MO1-tdgf1 + MO4-tp53 ZDB-PUB-121220-46
- mastl (microtubule associated serine/threonine kinase-like): (metaphase/anaphase transition of mitotic cell cycle delayed) mastl<kt441b/kt441b>; kt3001Tg ZDB-PUB-240327-10; (regulation of chromosome segregation decreased process quality) mastl<kt441b/kt441b>; kt3001Tg ZDB-PUB-240327-10; (spatial pattern) mastl<kt441b/kt441b>; kt3001Tg ZDB-PUB-240327-10; 3 more
- churc1 (churchill domain containing 1): (morphology) WT + MO2-churc1 ZDB-PUB-100105-17; (increased width) WT + MO2-churc1 ZDB-PUB-100105-17
- smchd1 (structural maintenance of chromosomes flexible hinge domain containing 1): (increased distribution) smchd1<ns301/ns301> (AB) ZDB-PUB-220625-1
- cep128 (centrosomal protein 128): (spatial pattern) AB/TL + MO1-cep128 ZDB-PUB-180308-6
- wnt9b (wingless-type MMTV integration site family, member 9B): (increased distribution) AB + MO2-wnt9b ZDB-PUB-151112-9; (increased amount) AB + MO2-wnt9b ZDB-PUB-151112-9
- ints6 (integrator complex subunit 6): (increased amount) ints6<p18ahub> (AB/TU) ZDB-PUB-131204-11
- smad5 (SMAD family member 5): (increased size) smad5<dty40/dty40> (TU) ZDB-PUB-970210-7; (protruding) smad5<dty40/dty40> (TU) ZDB-PUB-970210-7; (mislocalised) smad5<dty40/dty40> (TU) ZDB-PUB-970210-7
- fndc3a (fibronectin type III domain containing 3A): (straight) fndc3a<wue1/wue1> ZDB-PUB-190919-7; (decreased amount) fndc3a<wue1/wue1> ZDB-PUB-190919-7
- diaph2 (diaphanous related formin 2): (aplastic) WT + MO1-diaph2 ZDB-PUB-081028-11; (aplastic) WT + MO2-diaph2 ZDB-PUB-081028-11
- cdh2 (cadherin 2, type 1, N-cadherin (neuronal)): (increased width) cdh2<tb8/tb8> ZDB-PUB-070912-10; (apoptotic) cdh2<m117/m117> ZDB-PUB-071210-3; (increased width) cdh2<tb8/tb8> ZDB-PUB-970210-12; 6 more
- def6a (DEF6 guanine nucleotide exchange factor a): (truncated) WT + MO2-def6a ZDB-PUB-111115-2; (truncated) WT + MO1-def6a ZDB-PUB-111115-2
- bmp7a (bone morphogenetic protein 7a): (mislocalised posteriorly) bmp7a<ty68a/ty68a> ZDB-PUB-011203-1; (mislocalised posteriorly) bmp7a<ty68a/ty68a> ZDB-PUB-970210-7; (absent) bmp7a<zf3598/zf3598> ZDB-PUB-220405-18; 4 more
- plk1 (polo-like kinase 1 (Drosophila)): (apoptotic) WT + MO2-plk1 ZDB-PUB-100621-32
- bmp4 (bone morphogenetic protein 4): (aplastic) WT + MO2-bmp4 ZDB-PUB-080306-31; (aplastic) WT + MO4-bmp4 ZDB-PUB-080306-31
- szl (sizzled): (increased thickness) szl<tz209/tz209> ZDB-PUB-970210-8; (increased thickness) szl<tm305/tm305> ZDB-PUB-970210-8
- foxd3 (forkhead box D3): (morphology) WT + MO1-foxd3 ZDB-PUB-060105-21
- guw: (proliferative region apoptotic) guw<m585/m585> (AB) ZDB-PUB-970210-18
- f2 (coagulation factor II, thrombin): (mislocalised) WT + MO1-f2 ZDB-PUB-090518-21
- epcam (epithelial cell adhesion molecule): (integument aggregated) epcam<hi2151Tg/hi2151Tg> ZDB-PUB-090720-6
- wnt5b (wingless-type MMTV integration site family, member 5b): (morphology) WT + MO2-wnt5b ZDB-PUB-051101-8; (decreased length) wnt5b<tc271b/tc271b> ZDB-PUB-970210-12; (morphology) wnt5b<ta98/ta98> ZDB-PUB-970210-12; 10 more
- tbx5b (T-box transcription factor 5b): (increased distribution) AB + MO1-tbx5b ZDB-PUB-181212-15
- chrd (chordin): (increased thickness) chrd<tm84/tm84> ZDB-PUB-970210-8; (increased width) chrd<tm84/tm84> ZDB-PUB-970210-8; (wholly anteriorized) chrd<tm84/tm84> ZDB-PUB-970210-8; 6 more
- tbx16 (T-box transcription factor 16): (increased distribution) tbx16<b104/b104> ZDB-PUB-170712-14; (increased size) tbx16<tm41/tm41> ZDB-PUB-970210-12; (decreased distribution) WT + MO3-tbx16 ZDB-PUB-200430-5; 7 more
- slc39a10 (solute carrier family 39 member 10): (immature) WT + MO1-slc39a10 + MO4-tp53 ZDB-PUB-160610-8
- popdc1 (popeye domain cAMP effector 1): (deformed) WT + MO2-popdc1 ZDB-PUB-121010-19; (deformed) WT + MO1-popdc1 ZDB-PUB-121010-19
- tob1a (transducer of ERBB2, 1a): (umbonate) TU + MO1-tob1a ZDB-PUB-070601-1
- caprin2 (caprin family member 2): (protruding) TU + MO1-caprin2 ZDB-PUB-080908-2
- smad1 (SMAD family member 1): (cellular quality) WT + MO1-smad1 ZDB-PUB-110316-14
- peli1b (pellino E3 ubiquitin protein ligase 1b): (decreased amount) WT + MO1-peli1b ZDB-PUB-190205-11
- foxa3 (forkhead box A3): (morphology) WT + MO1-foxa3 ZDB-PUB-051221-5

Further genes annotated to more specific terms (228):
abcc4, adsl, afg1lb, aftphb, ahi1, ak9, akap12b, apln, aplnra, aplnrb, arhgef11, arhgef18b, arl6, arl6ip1, atp1a2a, atp6ap1b, atp6v0d1, atp6v1f, atr, bbip1, bbs1, bbs4, bbs5, bbs7, bbs9,
cacna1db, camk2a, camk2b2, camk2g1, carmil3, cby1, ccdc28b, ccdc32, ccdc40, cct2, cd248b, cdc14aa, cdc14b, cdon, cenpf, cep104, cep131, cep20, cep290, cep41, cfap20, cfap298, cfap418, cfap53, cfl1,
cirop, cldn5a, clxn, cnpy1, cntrob, cobl, cox5aa, cxcl12b, cxcr4a, cygb2, daw1, dharma, dld, dnaaf1, dnaaf2, dnaaf4, dnaaf6, dnah6, dnah7, dnai4, dnhd1, dnmt1, dnmt3bb.1, dre-mir-129-2, dub,
dzip1, efnb2b, enc3, enpp2, ephb4b, fermt2, fgf2, fgf4, fgf8a, fgfr1a, fgfr2, fibpb, foxj1a, fsd1, fstl1b, fto, fzd10, fzd2, gdf3, gjc4b, gle1, glis2b, gmnn, gpc4, gpr22a,
grk5l, gucy1a1, hdac4, hdac5, hs3st1l2, hs3st3l, hspb7, ier2a, ift122, ift38, ift56, ift70, inpp5b, inpp5e, ippk, itgav, itgb1b, jazf1b, jupa, kcnip1a, kics2, klf8, lamb1a, llgl2, lpar3,
macir, mak, man1a2, mapk10, mapk8a, mapk8b, mapk9, marcksa, marcksb, marcksl1a, marcksl1b, mbd3b, mcamb, mcm2, mcm7, mkks, mns1, msw, myo1d, nde1, nkd1, nkd2a, nkd3, nos2b, nphp3,
nphp4, nudc, nudcd2, ocrl, odad3, odad4, ofd1, orc1, orc4, orc6, oscp1a, pard3ab, pcm1, pih1d1, pih1d2, pkd2, plcxd2, plk4, poc1b, ppargc1a, prickle1a, prickle2b, prrx1a, ptger4a, ptgs1,
rab11a, rab35b, rab36, rab3ip, rbp7a, rer1, rfx2, rnf31, rock2b, rpgrb, sdc2, septin15, septin6, setdb2, si:ch211-185a18.2, sirt2, slc8a4a, smo, snx10a, sox17, sox32, spa17, spaw, srgap3, ssx2ipa,
stk36, tafazzin, tcp1, tdp2b, tead1a, tead3a, tekt1, tmc5, tp53bp2b, trim32, trip11, tspan4a, tspan6, ttc36, ttc39c, ttc4, ttc8, ttc9c, ttll3, ugdh, unc119a2, unc119b, vangl2, vgll4b, vgll4l,
wdr18, zbbx, znf703

Phenotype: tail bud
Identifier: ZFA:0000077
Synonyms: tailbud
Parent terms: is a anatomical entity; is a embryonic structure
Child terms with annotated genes: Kupffer's vesicle (238); chordo neural hinge (3)
